Organism: Homo sapiens
Source: Enrichr library PFOCR Pathways 2023
Set type: genes read from a pathway figure of a published paper
Resource: https://pfocr.wikipathways.org/

Genes (9):
- AGRP (agouti related neuropeptide)
- GRB2 (growth factor receptor bound protein 2)
- JAK2 (Janus kinase 2)
- POMC (proopiomelanocortin)
- NPY (neuropeptide Y)
- MAK (male germ cell associated kinase)
- STAT3 (signal transducer and activator of transcription 3)
- SOCS3 (suppressor of cytokine signaling 3)
- FOXO1 (forkhead box O1)

Gene list: PMC8045279 F1
Study: PMC8045279
